Organism: Homo sapiens
Source: Harmonizome dataset HMDB Metabolites of Enzymes
Set type: metabolite
Association: protein-metabolite associations by manual literature curation
Measurement: association by literature curation

Genes (34):
- APOA1 (apolipoprotein A1)
- APOA4 (apolipoprotein A4)
- APOA5 (apolipoprotein A5)
- APOB (apolipoprotein B)
- APOC3 (apolipoprotein C3)
- APOE (apolipoprotein E)
- CD36 (CD36 molecule (CD36 blood group))
- CEL (carboxyl ester lipase)
- CES1 (carboxylesterase 1)
- CETP (cholesteryl ester transfer protein)
- CPT1A (carnitine palmitoyltransferase 1A)
- CPT1B (carnitine palmitoyltransferase 1B)
- CPT2 (carnitine palmitoyltransferase 2)
- DGAT1 (diacylglycerol O-acyltransferase 1)
- DGAT2 (diacylglycerol O-acyltransferase 2)
- LIPA (lipase A, lysosomal acid type)
- LIPC (lipase C, hepatic type)
- LIPE (lipase E, hormone sensitive type)
- LIPF (lipase F, gastric type)
- LIPG (lipase G, endothelial type)
- LPL (lipoprotein lipase)
- MGLL (monoglyceride lipase)
- MOGAT1 (monoacylglycerol O-acyltransferase 1)
- MOGAT2 (monoacylglycerol O-acyltransferase 2)
- MOGAT3 (monoacylglycerol O-acyltransferase 3)
- MTTP (microsomal triglyceride transfer protein)
- P4HB (prolyl 4-hydroxylase subunit beta)
- PLB1 (phospholipase B1)
- PNLIP (pancreatic lipase)
- PNLIPRP1 (pancreatic lipase related protein 1)
- PNLIPRP2 (pancreatic lipase related protein 2 (gene/pseudogene))
- PNPLA3 (patatin like domain 3, 1-acylglycerol-3-phosphate O-acyltransferase)
- PNPLA4 (patatin like domain 4, phospholipase and triacylglycerol lipase)
- SLC27A1 (solute carrier family 27 member 1)

Set: TG(22:1(13Z)/22:2(13Z,16Z)/20:4(8Z,11Z,14Z,17Z))
Link: http://www.hmdb.ca/metabolites/HMDB51760
